Organism: Homo sapiens
Source: Harmonizome dataset HMDB Metabolites of Enzymes
Set type: metabolite
Association: protein-metabolite associations by manual literature curation
Measurement: association by literature curation

Genes (34):
LIPG, APOA5, APOE, DGAT2, CETP, APOB, MOGAT3, MTTP, APOC3, PNLIPRP2, CPT1B, CEL, LIPF, DGAT1, SLC27A1, PNPLA4, CES1, MGLL, PNLIP, PNLIPRP1, P4HB, APOA4, CD36, MOGAT1, LIPA,
PNPLA3, MOGAT2, LIPE, PLB1, CPT2, LPL, APOA1, CPT1A, LIPC

Gene list: TG(22:6(4Z,7Z,10Z,13Z,16Z,19Z)/20:4(8Z,11Z,14Z,17Z)/22:6(4Z,7Z,10Z,13Z,16Z,19Z))
Link: http://www.hmdb.ca/metabolites/HMDB55943
